# abnormal hair cell physiology

Organism: Mus musculus
Source: Mouse Genome Informatics, Mammalian Phenotype annotations of single-gene genotypes

any functional anomaly of the sensory epithelial cells of the inner ear

Genes whose perturbation gives this phenotype (2):
- Pou1f1 (POU domain, class 1, transcription factor 1): Pou1f1<dw>/Pou1f1<dw> PMID:19176829
- Gjb6 (gap junction protein, beta 6): Gjb6<tm1Kwi>/Gjb6<tm1Kwi> PMID:19047635

Further genes annotated to more specific terms (46):
Adgrv1, Alg10, Atp2b2, Baiap2l2, Bsn, Cabp2, Cacna1d, Cdh23, Cdkn2d, Chd7, Chrna10, Chrna9, Cib2, Clrn1, Clrn2, Espn, Fscn2, hb, Hpn, Kcnma1, Kcnq4, Myo15a, Myo1c, Myo7a, Nptn,
Otof, Otos, Pax8, Pcdh15, Pdzd7, Pls1, Psap, Ptprq, Scarb2, Slc17a8, Slc26a5, Strc, Tecta, Thrb, Tmc1, Tmc2, Tmem63b, Triobp, Ush1c, Ush1g, Whrn

Identifier: MP:0003879
Parent terms: is a abnormal ear physiology; is a abnormal sensory neuron physiology
Child terms with annotated genes: abnormal hair cell mechanoelectric transduction (14); abnormal cochlear hair cell physiology (39); abnormal vestibular hair cell physiology (4)
